# regulation of intracellular signal transduction

Organism: Mus musculus
Source: Gene Ontology annotations
Aspect: biological process
Further genes annotated only to more specific terms: 2104
Evidence codes: IBA biological aspect of ancestor; IDA direct assay; IEA electronic annotation; IMP mutant phenotype; ISO sequence orthology

Any process that modulates the frequency, rate or extent of intracellular signal transduction.

Genes annotated directly (7):
- Ankrd54 (ankyrin repeat domain 54): acts upstream of or within, IDA (regulates intracellular signal transduction) PMID:19064729 | involved in, IBA
- Cacna1d (calcium channel, voltage-dependent, L type, alpha 1D subunit): involved in, ISO
- Crk (Crk proto-oncogene, adaptor protein): involved in, IEA; ISO
- Cwh43 (cell wall biogenesis 43 C-terminal homolog): acts upstream of or within, IMP PMID:34380733
- Dab2ip (disabled 2 interacting protein): involved in, IBA; IEA
- Rasal2 (RAS protein activator like 2): involved in, IBA; IEA
- Syngap1 (synaptic Ras GTPase activating protein 1 homolog (rat)): involved in, IBA; IEA

Genes annotated directly: involved in, IEA (17):
- Akap13 (A kinase anchor protein 13)
- C1qtnf3 (C1q and tumor necrosis factor related protein 3)
- Dok4 (docking protein 4)
- Dok5 (docking protein 5)
- Dok6 (docking protein 6)
- Dok7 (docking protein 7)
- Grin2b (glutamate receptor, ionotropic, NMDA2B (epsilon 2))
- Irs3 (insulin receptor substrate 3)
- Lrrk2 (leucine-rich repeat kinase 2)
- Mapkapk5 (MAP kinase-activated protein kinase 5)
- Mapkbp1 (mitogen-activated protein kinase binding protein 1)
- Nol3 (nucleolar protein 3 (apoptosis repressor with CARD domain))
- Obscn (obscurin, cytoskeletal calmodulin and titin-interacting RhoGEF)
- Rasgrp1 (RAS guanyl releasing protein 1)
- Ros1 (Ros1 proto-oncogene, receptor tyrosine kinase)
- Tek (TEK receptor tyrosine kinase)
- Vav2 (vav guanine nucleotide exchange factor 2)

Genes annotated directly: involved in, IBA (15):
- Nf1 (neurofibromin 1)
- Ppm1d (protein phosphatase 1D magnesium-dependent, delta isoform)
- Ppm1k (protein phosphatase 1K (PP2C domain containing))
- Rasa1 (RAS p21 protein activator 1)
- Rasa2 (RAS p21 protein activator 2)
- Rasa3 (RAS p21 protein activator 3)
- Rasa4 (RAS p21 protein activator 4)
- Rasal1 (RAS protein activator like 1 (GAP1 like))
- Rasal3 (RAS protein activator like 3)
- Samd5 (sterile alpha motif domain containing 5)
- Samsn1 (SAM domain, SH3 domain and nuclear localization signals, 1)
- Sash3 (SAM and SH3 domain containing 3)
- Tnfaip8 (tumor necrosis factor, alpha-induced protein 8)
- Tnfaip8l2 (tumor necrosis factor, alpha-induced protein 8-like 2)
- Tnfaip8l3 (tumor necrosis factor, alpha-induced protein 8-like 3)

Identifier: GO:1902531
Synonyms: regulation of intracellular signaling cascade; regulation of intracellular signaling chain
Parent terms: is a regulation of signal transduction
Regulates: regulates intracellular signal transduction
Child terms with annotated genes: regulation of thyroid hormone receptor signaling pathway (7); regulation of TOR signaling (173); regulation of intracellular steroid hormone receptor signaling pathway (91); regulation of hippo signaling (51); regulation of peroxisome proliferator activated receptor signaling pathway (19); regulation of cytoplasmic pattern recognition receptor signaling pathway (162); regulation of canonical NF-kappaB signal transduction (308); regulation of MAPK cascade (759); regulation of retinoic acid receptor signaling pathway (13); regulation of calcium-mediated signaling (111); regulation of small GTPase mediated signal transduction (265); regulation of phosphatidylinositol 3-kinase/protein kinase B signal transduction (326); regulation of SMAD protein signal transduction (76); regulation of stress-activated protein kinase signaling cascade (42); regulation of vitamin D receptor signaling pathway (10); regulation of protein kinase C signaling (5); regulation of nitric oxide-cGMP mediated signal transduction (15); regulation of cAMP/PKA signal transduction (71); regulation of endoplasmic reticulum unfolded protein response (31); regulation of non-canonical NF-kappaB signal transduction (100); regulation of signal transduction by p53 class mediator (103); regulation of cell cycle checkpoint (47); regulation of hypoxia-inducible factor-1alpha signaling pathway (4); negative regulation of intracellular signal transduction (832); positive regulation of intracellular signal transduction (1279); regulation of SREBP signaling pathway (9); regulation of intrinsic apoptotic signaling pathway (198)
